Organism: Mus musculus
Source: Gene Ontology annotations
Aspect: biological process
Evidence codes: IBA biological aspect of ancestor; IEA electronic annotation; ISO sequence orthology; ISS sequence or structural similarity

Genes annotated directly (2):
- Pex1 (peroxisomal biogenesis factor 1): acts upstream of or within, ISO | involved in, ISS; IBA; IEA; ISO
- Pex6 (peroxisomal biogenesis factor 6): acts upstream of or within, ISO | involved in, ISS; IBA; IEA; ISO

Genes annotated directly: acts upstream of or within, ISO (7):
- Pex10 (peroxisomal biogenesis factor 10)
- Pex14 (peroxisomal biogenesis factor 14)
- Pex2 (peroxisomal biogenesis factor 2)
- Pex12 (peroxisomal biogenesis factor 12)
- Pex26 (peroxisomal biogenesis factor 26)
- Pex13 (peroxisomal biogenesis factor 13)
- Pex5 (peroxisomal biogenesis factor 5)

Genes annotated directly: involved in, IEA; ISO (5):
Angptl4, Myod1, Ubxn2b, Ubxn6, Vcp

GO term: protein unfolding
The process of assisting in the disassembly of non-covalent linkages in a protein or protein aggregate, often where the proteins are in a non-functional or denatured state.
Identifier: GO:0043335
Parent terms: is a cellular process
